# 4-alpha-glucanotransferase activity

Organism: Saccharomyces cerevisiae S288C
Source: Gene Ontology annotations
Aspect: molecular function
Evidence codes: IBA biological aspect of ancestor; IDA direct assay; IEA electronic annotation; IMP mutant phenotype

Catalysis of the transfer of a segment of a (1->4)-alpha-D-glucan to a new 4-position in an acceptor, which may be glucose or (1->4)-alpha-D-glucan.

Genes annotated directly (1):
- GDB1 (bifunctional 4-alpha-glucanotransferase/amylo-alpha-1,6-glucosidase): enables, IDA PMID:11094287; IMP PMID:11094287; IEA; IBA

Identifier: GO:0004134
Parent terms: is a hexosyltransferase activity
